Relations of Homo sapiens MATN1-AS1 in curated interaction databases, through Pathway Commons

MATN1-AS1 interacts with DDX39A (BioGRID) [PMID 32393512].